# activin receptor antagonist activity

Organism: Mus musculus
Source: Gene Ontology annotations
Aspect: molecular function
Evidence codes: IEA electronic annotation; ISO sequence orthology

Interacting with an activin receptor complex to reduce the action of another ligand, the agonist. A receptor antagonist does not initiate signaling upon binding to a receptor, but instead blocks an agonist from binding to the receptor.

Genes annotated directly (2):
- Igsf1 (immunoglobulin superfamily, member 1): enables, IEA; ISO
- Fst (follistatin): enables, IEA; ISO

Identifier: GO:0038102
Parent terms: is a receptor antagonist activity
